GO term: positive regulation of arachidonate secretion
Species: Bos taurus
Database: Gene Ontology annotations
Description: Any process that increases the rate, frequency, or extent of arachidonic acid secretion, the controlled release of arachidonic acid from a cell or a tissue.
Identifier: GO:0090238
Synonyms: positive regulation of arachidonic acid secretion
Parent terms: is a positive regulation of icosanoid secretion; is a regulation of arachidonate secretion
Regulates: positively regulates arachidonate secretion
Aspect: biological process
Evidence codes: IEA electronic annotation; ISS sequence or structural similarity

Genes annotated directly (2):
- PLA2R1 (phospholipase A2 receptor 1): involved in, ISS
- AVPR1B (arginine vasopressin receptor 1B): involved in, IEA
